CREB3L4 (cAMP responsive element binding protein 3 like 4)
Homo sapiens, ChEA3 tissue library, cervix

Content: genes co-expressed with the factor in samples of this tissue

Co-expressed genes (300):
RP11-864I4.1, HMBS, HSD17B8, TUT1, LINC03040, MXD3, TEX22, CTB-52I2.4, ATP6V0A4, HASPIN, TLCD1, VPS33B, STK16, RUMY1, C21orf58, LLNLR-271C9.1, ST7L, ENO3, SPATA25, WDR38, PCP2, ELP6, H2BC20P, MARCHF10, ACY1,
LNP1, CT83, H4C15, TMPOP2, AP001187.11, TMOD4, TIGD6, NENFP1, NIT1, MCTS2, DNAJC30, PEX12, PIGV, DOC2GP, DDX28, TCTA, TOB2P1, SURF1, ARFIP2, TSSK6, UFSP1, SSR4P1, CLDN19, ZNF263, GDF9,
AC073063.10, RP11-697E2.6, TMCO6, OXLD1, TPI1P2, OR8B9P, PIGZ, RHOQP1, RP11-505K9.3, RP11-173M1.5, HEXIM2, GPANK1, MIP, AXDND1, FBXO47, LL0XNC01-138C3.2, RP11-480D4.4, RPL7P30, RP11-305E17.4, RNASEH2C, ZNF79, METTL23, SEBOX, DBIL5P, PIGO,
TULP1, RP11-434D2.9, RP11-548K12.6, AC090958.1, EPB42, H4C10P, NUP210L, BTBD18, CRIPTOP7, ZNF689, AL022578.1, CHRNG, RP5-1047A19.6, PTGDR2, FANCG, TOE1, WDR88, AC012314.19, TTLL13, IFITM9P, MEMO1P4, ADGRF3, RP11-407P18.1, AL358852.1, CYREN,
ATRIP, AC008746.5, RP13-122B23.9, TROAP, NOP16, CALR3, CPA2, ADAM24P, H1-12P, TMEM95, GBA1LP, AC073072.1, RP11-63K6.1, RP11-299J3.6, RP11-109L13.5, SENP3-EIF4A1, LL0XNC01-39B3.1, RP5-1028K7.3, S100A1, GPR61, RP13-488H8.1, MYL6BP1, TREHP1, PRR3, NTRK1,
CH17-53B9.4, ARIH2OS, TMT1AP1, PPP1R1B, HIGD2B, RPL7AP65, CIMAP1A, H2BC1, AC004980.7, SH2D2A, BRF2, RAB41, PYGO2, CPSF4, RP11-408I18.9, SPEF1, RP11-5P18.1, CATSPERH, DDX56, RP11-864G5.7, ZAR1L, RPL3L, COMMD5, DIS3L2P1, RP11-793H13.10,
DXO, CFAP57, AQP2, RP11-98D18.7, DQX1, RP11-760D2.12, GARIN5B, RPL7P42, RBM15B, IMPDH2, H2AC1, SMCR8, ABLIM2, ZKSCAN5, RP11-745A24.3, FAM86MP, STX16-NPEPL1, NANOS3, FAHD2A, SMG8, ABHD14A-ACY1, CYCSP2, PEX10, AC005786.3, APEH,
BIRC7, KRT8P42, PDCD6, AIFM3, ZKSCAN8P1, MED26, TSSK4, RIBC1, MED9, RP11-548K12.4, LIPT2, H2BC16P, ELOCP28, C9orf43, RP11-200A13.3, HDDC3, ZFAND2B, ZNF408, TBL2, RPS2P6, PABPC1P1, RNF151, ARPC5L, SSR1P2, CPLX4,
CEP44, H2BC19P, ARHGEF39, H3-4, TARS2, POTEH, GNB3, CH17-38B12.4, NDUFV1, TGIF1, SACK1C, TCIM, SPINK4, RP11-430L17.1, TMEM69, WRAP53, VPS4A, RPS20P35, DYNAP, CTD-2320J21.1, IL5, GINS2, RPS3AP2, OR7A5, FLAD1,
C2orf42, AC005517.3, RP11-671E7.1, RFESD, RPL29P2, ZNF311, ATXN7L2, CTD-2623H2.7, NKIRAS2, IMPDH1P6, TRIM58, THRSP, AGRP, TSGA10IP, MARVELD1, SLC50A1, DCPS, FAHD2B, C12orf57, SHMT2, WBP1, HIGD1AP5, CTC-308K20.4, RP11-745A24.1, KYNUP2,
ACSM6, TSACC, MTND1P9, DNM1P38, POLR3D, AC138744.2, RP11-863K10.4, ZNF8-ERVK3-1, ZNF576, OR10J6P, POLL, DYNLT2, CEBPE, RP3-522J7.5, B3GALT4, ARMC7, ZNF530, DUSP8P5, H4C7, PYCR2, RP11-574K11.27, PMS2CL, TAF10, CSTF2T, RP11-744K17.8,
FAM86B3P, NSUN5P1, RCCD1, EXTL2, WDR55, JAGN1, HIGD1AP13, KCNJ18, RP11-114H24.4, SLC25A44, PPP1R27, TMEM129, KCNJ12, NR1H3, RECQL5, PSMG3, SUGP1, ALG1L13P, AAAS, RRP8, TUBB8P1, SLC35G6, GCDH, HMGB3P22, RP11-1109M24.12
